lovastatin
Homo sapiens, Probes & Drugs

Targets (4):
- HDAC1 (histone deacetylase 1): biochemical pActivity 4.92
- HMGCR (3-hydroxy-3-methylglutaryl-CoA reductase): biochemical pActivity 7.53
- HDAC2 (histone deacetylase 2): biochemical pActivity 4.59
- HDAC6 (histone deacetylase 6): biochemical pActivity 4.79
